Organism: Canis lupus familiaris
Source: Gene Ontology annotations
Aspect: biological process
Evidence codes: IEA electronic annotation

Genes annotated directly (1):
- RPE65 (retinoid isomerohydrolase RPE65): involved in, IEA

Further genes annotated to more specific terms (81):
- ADH4 (alcohol dehydrogenase 4 (class II), pi polypeptide)
- AKR1B1 (aldo-keto reductase family 1 member B)
- AKR1C3 (aldo-keto reductase family 1, member C3 (3-alpha hydroxysteroid dehydrogenase, type II))
- ALDH1A3 (aldehyde dehydrogenase 1 family member A3)
- ALDH8A1 (aldehyde dehydrogenase 8 family member A1)
- ALOX12 (arachidonate 12-lipoxygenase, 12S type)
- ALOX12B (arachidonate 12-lipoxygenase, 12R type)
- ALOX15 (arachidonate 15-lipoxygenase)
- ALOX15B (arachidonate 15-lipoxygenase type B)
- ALOX5 (arachidonate 5-lipoxygenase)
- ALOXE3 (arachidonate lipoxygenase 3)
- AWAT2 (acyl-CoA wax alcohol acyltransferase 2)
- BCO1 (beta-carotene oxygenase 1)
- BCO2 (beta-carotene oxygenase 2)
- CYP11A1 (cytochrome P450 family 11 subfamily A member 1)
- CYP11B1 (cytochrome P450 family 11 subfamily B member 1)
- CYP17A1 (cytochrome P450 family 17 subfamily A member 1)
- CYP1A1 (cytochrome P450 family 1 subfamily A member 1)
- CYP1A2 (cytochrome P450 family 1 subfamily A member 2)
- CYP1B1 (cytochrome P450 family 1 subfamily B member 1)
- CYP21A2 (cytochrome P450c21)
- CYP24A1 (cytochrome P450 family 24 subfamily A member 1)
- CYP27A1 (cytochrome P450 family 27 subfamily A member 1)
- CYP27B1 (cytochrome P450 family 27 subfamily B member 1)
- CYP27C1 (cytochrome P450 family 27 subfamily C member 1)
- CYP2A13 (cytochrome P450 family 2 subfamily A polypeptide 13)
- CYP2A7 (cytochrome P450, family 2, subfamily A, polypeptide 7)
- CYP2B6 (cytochrome P450 2B11)
- CYP2C18 (cytochrome P450 2C21)
- CYP2C41 (cytochrome P450 2C41)
- CYP2D15 (cytochrome P450 2D)
- CYP2D6
- CYP2E1 (cytochrome P450 family 2 subfamily E member 1)
- CYP2F1 (cytochrome P450 family 2 subfamily F member 1)
- CYP2J2 (cytochrome P450 family 2 subfamily J member 2)
- CYP2S1 (cytochrome P450 family 2 subfamily S member 1)
- CYP3A12 (cytochrome P-450 3A12)
- CYP46A1 (cytochrome P450 family 46 subfamily A member 1)
- DAGLA (diacylglycerol lipase alpha)
- DAGLB (diacylglycerol lipase beta)
- DGAT1 (diacylglycerol O-acyltransferase 1)
- DGAT2 (diacylglycerol O-acyltransferase 2)
- DHRS3 (dehydrogenase/reductase 3)
- DHRS4 (dehydrogenase/reductase 4)
- DHRS9 (dehydrogenase/reductase 9)
- EDNRB (endothelin receptor type B)
- EPHX1 (epoxide hydrolase 1)
- EPHX2 (epoxide hydrolase 2)
- GPX1 (glutathione peroxidase 1)
- GPX4 (glutathione peroxidase 4)
- HSD11B2 (hydroxysteroid 11-beta dehydrogenase 2)
- HSD17B1 (hydroxysteroid 17-beta dehydrogenase 1)
- HSD17B6 (hydroxysteroid 17-beta dehydrogenase 6)
- LIPE (lipase E, hormone sensitive type)
- LOC100688697 (cytochrome P450 2C23-like)
- LOC100856515 (alcohol dehydrogenase 1-like)
- LOC100856533 (alcohol dehydrogenase E chain)
- LOC119871841 (polyunsaturated fatty acid (12S)/(13S)-lipoxygenase, epidermal-type-like)
- LOC476453 (cytochrome P450 2F2-like)
- LOC484492 (cytochrome P450 2G1)
- LRAT (lecithin retinol acyltransferase)
- PLA2G2F (phospholipase A2 group IIF)
- PLB1 (phospholipase B1)
- PNPLA2 (patatin like phospholipase domain containing 2)
- PNPLA4 (patatin like phospholipase domain containing 4)
- PNPLA8 (patatin like phospholipase domain containing 8)
- PTGDS (prostaglandin D2 synthase)
- PTGES (prostaglandin E synthase)
- PTGES2 (prostaglandin E synthase 2)
- PTGS1 (prostaglandin-endoperoxide synthase 1)
- PTGS2 (prostaglandin-endoperoxide synthase 2)
- RDH10 (retinol dehydrogenase 10)
- RDH11 (retinol dehydrogenase 11)
- RDH12 (retinol dehydrogenase 12)
- RDH13 (retinol dehydrogenase 13)
- RDH14 (retinol dehydrogenase 14)
- RDH8 (retinol dehydrogenase 8)
- RETSAT (retinol saturase)
- SDR16C5 (short chain dehydrogenase/reductase family 16C member 5)
- SDR9C7 (short chain dehydrogenase/reductase family 9C member 7)
- SRD5A2 (steroid 5 alpha-reductase 2)

GO term: olefinic compound metabolic process
The chemical reactions and pathways involving an olefinic compound, any compound which contains a carbon-carbon double bond (aka C=C).
Identifier: GO:0120254
Synonyms: alkene substituted compound metabolic process; alkene substituted compound metabolism
Parent terms: is a metabolic process
Child terms with annotated genes: arachidonate metabolic process (34); aldosterone metabolic process (2); cortisol metabolic process (8); progesterone metabolic process (9); retinol metabolic process (27); retinal metabolic process (9); linoleic acid metabolic process (3); olefinic compound biosynthetic process (4); olefinic compound catabolic process (1)
